Organism: Homo sapiens
Source: Enrichr library Cancer Cell Line Encyclopedia
Set type: genes highly expressed in a cancer cell line relative to other lines
Resource: https://portals.broadinstitute.org/ccle/home

Genes (329):
AZGP1 PTPRT AFDN-DT KCNB2 RAB39A CACNG2 MTRES1 TCP10L POU2AF2 APBA2 NPPA GRK4 HCK DMRT3 KIT MYH8 MEGF11 TTC12 MRPS26 PDCL2 LOC254559 CORO2B POU4F1 SRCIN1 LOC647107
RFPL1S TNFSF8 NRTN SOX9-AS1 GCOM1 ACTL6B RSPH1 HS3ST4 NSG2 SPIB TULP4 HPCA RAPGEF4 LOC100289255 LOC284600 PIH1D2 IGSF9B RND2 EMX2OS TMEM212 SLC35F4 MATK FCN3 SIM2 TMPRSS5
CTNNA2 RGS13 HAP1 OGDHL PPP1R1B CDH22 CPLX1 CSRNP3 PGAM2 ARHGAP20 DDX10 CNP WSCD1 PYGM CACNA1B ATP8A2 FAM81A PCP4 CNR1 SH2D6 AZGP1P1 SOX11 COXFA4L2 GNG13 POU6F1
LOC283481 LOC100506798 GOLGA7B IGSF21 SEMA6C MYOM2 LY6H SYNDIG1 C11orf65 NEUROD2 XKR6 LOC100128840 TMEM74 ALDH8A1 DIRAS2 USP28 LRRC8C-DT ACRV1 CALHM1 ADGRB3 NRG2 CWF19L2 MCF2L DZANK1 ACADSB
SEPTIN3 PLEKHG4B LOC284801 LOC401431 OLIG1 ZBTB3 NRXN2 CCDC14 TMEM121B APOBEC4 CHDH LOC643923 VMA22 KCNN3 TBC1D24 SHANK2 KCNRG CABP1 ALG9 NHLH1 PIN4 MCF2L-AS1 QRSL1 EMILIN3 ZFR2
FAM124A PAK3 ELMOD1 JAKMIP1 LINC00294 SLITRK4 SLC18A3 PDZRN4 POU2F3 CUL5 FLJ22184 LOC100505774 GNG4 NT5DC3 GPR12 MYBPC2 GNL1 ZNF2 NOXO1 CCSER1 MYT1 UBE2QL1 ZW10 CHAT COL2A1
HMGCLL1 TERT RGL1 RSPO4 CCM2L TCAM1P YPEL2 PITRM1 KIAA1210 NEFH FAM217B DPYSL5 CLEC4GP1 AVIL WIPF3 ALOX12B TMEM74B KLK11 PP12719 DRD2 ZNF334 ACAT1 LINC00471 IGDCC3 L3MBTL4
MIB2 ERICH4 KBTBD3 TNFRSF25 TSPAN18 ESPN SAP25 LOC400604 PKNOX2 BTBD8 RUNDC3A KLK12 PIK3R5 KCNC1 AASDHPPT CYRIA MGC2889 OBSCN SDK1 NCAN CLEC4G RASSF6 POU2AF3 LOC441179 LOC147670
ADARB2 ATG9B PDE2A IFT70A SMTNL2 MAPK10 TTYH1 HOXC11 MT3 PDZD4 SCN3B SNRPE SLC8A2 FAM222A OLFM3 ART3 CRTAC1 OVOL3 RBFOX1 LRRC10B SFRP5 GRIK2 LOC441204 KCNJ4 MIR9-1HG
ZFP42 CACNA2D2 FAT3 LHFPL5 DCUN1D2 RTN4IP1 FAM184A NKAPD1 IL12A TRPM5 HOXA2 ANO7 SV2B ITPRID1 RASD2 PDSS2 LOC389023 ATG5 B3GAT1 CPLX3 ETV7 PLEKHB1 DDX25 CELF4 AADACL2
SRPK3 FLJ35390 H3C11 SYN3 LOC439949 TMEM169 BMX EN2 CAMKV DLAT HEPACAM2 PLPPR1 ARMH4 LOC653739 ST6GALNAC3 RIC3 CHGB DCLK1 FAM110A TKFC TREH HMX2 COLGALT2 NPAT IL17RB
RCOR2 DGCR5 PSD2 LSAMP PCMTD2 WSCD2 HOXC5 KRT2 NAALADL1 BEND3 DUSP28 KIF1A LRRC8B TMEM108 PSTK TMEM132C NFATC1 LOC100505483 SOBP H3-3B LOC692247 SRL SVOP DGKI RP9P
PAXBP1-AS1 DOK5 LOC100134361 FAM3B TFAP2E CNPY1 DYDC2 LOC285943 CNNM1 TRAF3IP2-AS1 LOC153469 RIMBP2 SCN4B ZNF853 TSPOAP1 MTURN DIXDC1 SCGB2A1 HS6ST3 H1-5 LINC00052 TAMALIN PLCXD3 GFI1B TMEM100
SLC35F1 PPP1R17 SPSB4 PABIR3

Gene set: CORL311 LUNG
